# negative regulation of dephosphorylation (GO:0035305)

Organism: Caenorhabditis elegans
Source: WormEnrichr library Coexpression Predicted GO Biological Process 2018
Set type: genes predicted for the term from their co-expression with genes already linked to it

Genes (62):
gld-3, air-1, cyb-1, spn-4, blos-4, bath-41, tbp-1, act-2, mei-1, taf-13, psf-1, pal-1, dvc-1, rpa-2, rfc-3, pie-1, pos-1, bath-42, ran-1, T13F2.2, tsp-12, spr-2, nse-4, dhfr-1, cpsf-4,
fsn-1, blos-1, asfl-1, F56F11.4, npp-18, ccnk-1, lin-54, mys-1, ssup-72, ubc-9, nasp-2, swah-1, lsm-1, gfl-1, fem-3, inx-22, lgg-3, mex-6, exos-3, psf-2, cyb-2.2, mdt-20, mrg-1, pbs-7, aos-1,
prel-1, T19H12.2, bud-31, rad-51, pcn-1, htp-2, pmlr-1, cdk-1, cyb-2.1, ari-1.4, gtf-2H3, cyn-10
